Structure: abdomen blood vessel
Species: Mus musculus
Database: Alliance of Genome Resources curated wild-type expression
Identifier: EMAPA:37042
Parent terms: is a abdominal segment blood vessel; part of abdomen
Aspect: anatomical structure

Genes expressed here (1):
- Cxcl12 (C-X-C motif chemokine ligand 12): (TS24, immunohistochemistry) PMID:18648536
